GOCC_LYSOSOMAL_PROTON_TRANSPORTING_V_TYPE_ATPASE_COMPLEX
Mus musculus, MSigDB 2026.2.Mm, GO cellular component

lysosomal proton-transporting V-type ATPase complex

Exact source: GO:0046611

Members (7):
- Atp6v1d (ATPase, H+ transporting, lysosomal V1 subunit D)
- Atp6v1a (ATPase, H+ transporting, lysosomal V1 subunit A)
- Spaar (small regulatory polypeptide of amino acid response)
- Atp6v0d1 (ATPase, H+ transporting, lysosomal V0 subunit D1)
- Atp6v1e1 (ATPase, H+ transporting, lysosomal V1 subunit E1)
- Atp6ap1 (ATPase, H+ transporting, lysosomal accessory protein 1)
- Atp6v0c (ATPase, H+ transporting, lysosomal V0 subunit C)
